Organism: Danio rerio
Source: Alliance of Genome Resources curated wild-type expression
Aspect: zebrafish anatomy

Genes expressed here (3):
- clcn2c (chloride voltage-gated channel 2c): (Larval:Day 5, immunohistochemistry) PMID:26327813; (Larval:Day 5, RNA in situ) PMID:26327813
- slc12a10.2 (solute carrier family 12 member 10, tandem duplicate 2): (Hatching:Long-pec, RNA in situ) PMID:21858216; (Larval:Day 5, immunohistochemistry) PMID:26327813; 7 more
- slc4a4b (solute carrier family 4 member 4b): (Larval:Day 5, RNA in situ) PMID:21123736

Structure: NCC ionocyte
Integument ionocyte rich in Na-Cl co-transporter (NCC) activity.
Identifier: ZFA:0005579
Synonyms: NCC cell
Parent terms: is a integument ionocyte; part of integument
